Organism: Homo sapiens
Source: Enrichr library Rare Diseases GeneRIF Gene Lists
Set type: genes associated with a disease
Resource: https://www.ncbi.nlm.nih.gov/gene/about-generif

Genes (18):
GBA1, SMPD1, GM2A, NFE2L2, HEXA, SNCB, GBA2, SNCA, APP, ARSA, NAAA, HEXB, ENC1, NPC1, UCHL1, ASAH1, PSAP, ABCA1

Gene list: Sandhoff disease
